RIOK2 human kinase ARCHS4 coexpression
Homo sapiens, Enrichr library ARCHS4 Kinases Coexp

Set type: genes whose expression correlates most with the named gene across public RNA-seq samples
Resource: http://amp.pharm.mssm.edu/archs4

Genes (299):
AAAS, ABCE1, AC017035.2, AC017079.3, AC074121.4, AC083873.4, AC090453.1, ACTBP1, ACTG1P11, ACTG1P19, ACTG1P2, ACTG1P20, ACTL6A, ADH5, ADSL, ALDOAP1, ALG1L9P, ALG8, ANAPC13, ANKRD26P4, ANP32E, AP000436.4, AP000619.5, AP000620.1, ASCC1,
ATP5F1C, ATP5PB, BAG4, BCCIP, BRIX1, BTF3L4, BUB3, BUB3P1, BZW1, C11orf58, C14orf119, C6orf62, CACYBP, CACYBPP1, CAPZA1, CCNC, CCND2P1, CCT2, CCT6A, CCT6P2, CCT8, CD96, CDC123, CDC42P3, CDK7,
CEACAMP3, CEBPZ, CIAPIN1, CIAPIN1P, CNBP, COMMD9, COPS4, COPS8, COX6CP10, CPSF2, CRYZ, CSE1L, CSNK1A1, CTA-268H5.9, CTB-31N19.4, CTD-2017C7.3, CTD-2140B24.4, CTD-3131K8.1, CTD-3148I10.9, DCAF13, DCUN1D1, DHX29, DLD, DNAJC19, DNTTIP2,
DRG1, DYNC1I2P1, DYNLL1P7, EEF1A1P2, EEF1A1P21, EEF1A1P36, EEF1E1, EIF2S1, EIF2S3, EIF3I, EIF3M, EIF4E, EPRS1, ERCC4, ESF1, EXOSC3, EXOSC8, FASTKD2, G3BP1, GDI2, GHITM, GMNN, GOLT1B, GSKIP, GTF2A2,
GTF2F2, GTF3C6, GTPBP4, H2AZ1, HAT1, HAUS1, HELLS, HIGD1A, HSP90AB1, HSPA9P1, HSPD1, IDH1, IER3IP1, ILF2, KIAA0586, L1TD1, LDHAP4, LDHB, LSM12, LSM3, LSM5, LYPLA1, MAD2L1, MAGOHB, MAGT1,
MAK16, MAPK1IP1L, MDH1, MMADHC, MOCS2, MORF4L1, MORF4L2, MPHOSPH10, MPHOSPH6, MRPL13, MRPL3, MRPL39, MRPL42, MRPL50, MRPS18C, MRPS23, MRPS31, MRPS31P2, MTHFD1, MYL6P3, NAE1, NDUFA6, NDUFAF4, NDUFAF4P4, NDUFB6,
NIFK, NME1, NOP10, NOP16, NOP58, NPM1, NPM1P10, NPM1P9, NUDCD1, NUDT15, NUTF2, ORC3, OSTC, PABPC1P2, PAICS, PAK1IP1, PCNAP3, PCNP, PDHB, PDS5B, PMPCB, POLR2K, POLR3G, PPAT, PPIAP19,
PPIAP25, PPIAP3, PPIL4, PPP2R2A, PRDX3, PRKRA, PSMA1, PSMA2, PSMA3, PSMA4, PSMA5, PSMB5, PSMB6, PSMC2, PSMD12, PSMD14, PSMD6, PTBP1P, PTMAP8, PTRHD1, PUM3, PWP1, RABIF, RAMAC, RAN,
RARS1, RMI1, RP11-134E15.2, RP11-20I20.1, RP11-240B13.2, RP11-33E24.3, RP11-345J4.5, RP11-415K20.1, RP11-490G8.1, RP11-490K7.1, RP11-553E24.1, RP11-64K7.1, RP11-686G8.1, RP11-728C8.1, RP11-77I22.4, RP3-412A9.15, RP4-781L3.1, RPE, RPF1, RPF2, RPL19P18, RPL21P50, RPL23AP11, RPL23AP28, RPL29P3,
RPL30P5, RPL3P11, RPP30, RPS15P9, RRP15, RTRAF, SAR1A, SARNP, SDAD1, SDAD1P2, SDHD, SET, SF3B6, SIKE1, SINHCAF, SINHCAFP1, SKIL, SKP1, SLC30A7, SMIM30, SMN2, SNAPC1, SNRNP40, SNRPA1, SNRPN,
SPAG7, SPCS1, SPDL1, SRA1, SRP9, SRPRB, SRSF10, SRSF3, SRSF7, SSB, SSBP1, ST13P3, SUMO1, SUV39H2, TAF9, TCEAL8, TCP1, TENT4B, TERF1, TEX10, THAP1, THRAP3, THYN1, TIMM17A, TIMM8A,
TMEM14DP, TMEM209, TMX1, TOMM5, TPI1P3, TRAV8-1, TRBV14, TRIAP1, TRMT10C, TRMT11, TSN, TXNDC9, TXNL1, UBE2N, UBE2V2, USP44, USP46, WDR12, WDR43, XRCC5, ZCCHC10, ZNF28, ZNF420, ZNF75D
